Transcription factor: TCFL5 (transcription factor like 5)
Species: Homo sapiens
Database: TransmiR v3, ChIP-seq

Level 1: binding at a predicted promoter (3):
hsa-mir-12136, hsa-mir-4773-2, hsa-mir-6846
